Organism: Sus scrofa
Source: Gene Ontology annotations
Aspect: cellular component
Evidence codes: IBA biological aspect of ancestor; IEA electronic annotation; ISS sequence or structural similarity

Genes annotated directly (6):
- KCNB1 (potassium voltage-gated channel subfamily B member 1): located in, IEA; ISS
- CAPN2 (calpain 2): located in, ISS
- SARM1 (sterile alpha and TIR motif containing 1): is active in, IBA | located in, ISS; IEA
- OPRM1 (opioid receptor mu 1): located in, IEA; ISS
- LRP2 (LDL receptor related protein 2): located in, IEA; ISS
- APOD (apolipoprotein D): located in, ISS

Genes annotated directly: located in, IEA (152):
DIP2B CHL1 ALS2 BAG2 LOC100155738 HDAC6 TUBB3 KIF3B INPP5A ERO1A RIN3 GNG13 TPBG KCNK1 PRKCG GPER1 SLC4A8 DPYSL5 FXR1 TRIM9 GABBR1 CLSTN3 BSN FZD3 SNX14
CYP46A1 GLRA1 DENND1A LAMP5 TAOK2 SLC4A10 PALMD SGCE NLGN3 NEURL1 GOPC LRIT1 NF1 SLC9A6 FARP1 ADCY4 SORCS2 PI4K2A UBXN2A MAPK8IP3 CACNA1A ASIC1 SLC12A5 LOC102165761 CADM1
ALCAM URI1 LRFN3 SHANK1 GAP43 N4BP3 IGSF9 GABRA5 A0A286ZPC5 SYAP1 CPNE6 GRM2 SKOR1 TANC1 AZIN2 FMR1 MARK2 ARHGAP44 TSC22D4 SFPQ IL6ST GNB3 DBN1 RAB17 BACE1
PPP2R1A RACK1 ME3 NLGN1 WDR47 LYNX1 PRKAA1 NRDC SLC32A1 MPDZ MARK3 TRAPPC4 INPP5F LHFPL4 PURA DNER A0A287BC42 ACAD9 ARHGEF15 DSCAM GNAS SYNDIG1 MARK1 OPHN1 ELAVL4
CDC42 KCNC3 CLSTN2 IL1RAPL1 CD2AP RBM3 MAPK8IP1 KCND2 PATJ SAMD4A MTOR ELOVL5 KIF21B PLK2 RPL28 MAP2 CPT1C HTR1A CTTN ADCY8 GPHN SLITRK2 GRIN1 AMIGO1 NYX
DPYSL2 NTRK2 GRIA4 KIF21A CACNA1C GABRA2 PALM NCS1 A0A4X1TFD6 RAB27A KCND3 RGS14 NR1D1 GRM1 ZDHHC5 MARK4 NPTN MAPT PRKAA2 RPLP0 RGS8 CASC3 CNTNAP4 MYO1D EPM2A
RPS6 ADAM10

Genes annotated directly: is active in, IBA (57):
- HAP1 (huntingtin associated protein 1)
- HTR1B (5-hydroxytryptamine receptor 1B)
- CHRM2 (cholinergic receptor muscarinic 2)
- EPHA5 (EPH receptor A5)
- BRINP2 (BMP/retinoic acid inducible neural specific 2)
- NPFF (neuropeptide FF-amide peptide precursor)
- HCN4 (hyperpolarization activated cyclic nucleotide gated potassium channel 4)
- HTR1F (5-hydroxytryptamine receptor 1F)
- SORBS2 (sorbin and SH3 domain containing 2)
- GSK3A (glycogen synthase kinase 3 alpha)
- HTR7 (5-hydroxytryptamine receptor 7)
- SCGN (secretagogin, EF-hand calcium binding protein)
- THY1 (Thy-1 cell surface antigen)
- NSG2 (neuronal vesicle trafficking associated 2)
- NCDN (neurochondrin)
- CHRM3 (cholinergic receptor muscarinic 3)
- EPHB6 (EPH receptor B6)
- RUFY3 (RUN and FYVE domain containing 3)
- HRH2 (histamine receptor H2)
- ATXN10 (ataxin 10)
- LOC100154782
- TMEM185A (transmembrane protein 185A)
- MAP6 (microtubule associated protein 6)
- EPHA10 (EPH receptor A10)
- HOMER2 (homer scaffold protein 2)
- HTR6 (5-hydroxytryptamine receptor 6)
- STRN (striatin)
- HCN2 (hyperpolarization activated cyclic nucleotide gated potassium and sodium channel 2)
- TRAK2 (trafficking kinesin protein 2)
- PPP1R9B (protein phosphatase 1 regulatory subunit 9B)
- HRH3 (histamine receptor H3)
- HTR2B (5-hydroxytryptamine receptor 2B)
- COMT (catechol-O-methyltransferase)
- BRINP1 (BMP/retinoic acid inducible neural specific 1)
- EPHA7 (EPH receptor A7)
- EPHA6 (EPH receptor A6)
- SAMD14 (sterile alpha motif domain containing 14)
- STRN4 (striatin 4)
- MAP1S (microtubule associated protein 1S)
- HTR2C (5-hydroxytryptamine receptor 2C)
- HOMER3 (homer scaffold protein 3)
- HCN3 (hyperpolarization activated cyclic nucleotide gated potassium channel 3)
- KIF1C (kinesin family member 1C)
- BRINP3 (BMP/retinoic acid inducible neural specific 3)
- PHAF1 (phagosome assembly factor 1)
- CNIH3 (cornichon family AMPA receptor auxiliary protein 3)
- CHRM1 (cholinergic receptor muscarinic 1)
- DRD4 (dopamine receptor D4)
- ADORA1 (adenosine A1 receptor)
- RAB5A (RAB5A, member RAS oncogene family)
- CHRM4 (cholinergic receptor muscarinic 4)
- HTR1E (5-hydroxytryptamine receptor 1E)
- SMO (smoothened, frizzled class receptor)
- TMIGD3 (transmembrane and immunoglobulin domain containing 3)
- CHRM5 (cholinergic receptor muscarinic 5)
- ZWINT (ZW10 interacting kinetochore protein)
- HTR1D (5-hydroxytryptamine receptor 1D)

Genes annotated directly: is active in, IBA | located in, IEA (22):
ABITRAM, ADGRB1, CALB2, DBNL, DRD1, EPHA4, EPHB1, EPHB2, EPHB3, HCN1, HTR2A, HTT, KCNA1, KCNB2, LRRK2, MAP1A, MAP1B, NSG1, PRSS12, SPG11, TMEM266, VSTM5

Genes annotated directly: is active in, IEA (8):
CAPRIN1, GRM6, MDGA1, ARC, GPR179, PRNP, SLC1A1, APP

Genes annotated directly: is active in, IEA | located in, IEA (4):
- LRIT3 (leucine rich repeat, Ig-like and transmembrane domains 3)
- FYN (FYN proto-oncogene, Src family tyrosine kinase)
- PSEN1 (presenilin 1)
- GRM5 (glutamate metabotropic receptor 5)

Further genes annotated to more specific terms (94):
- IFT52 (intraflagellar transport 52)
- GABRG3 (gamma-aminobutyric acid type A receptor subunit gamma3)
- SYNGAP1 (synaptic Ras GTPase activating protein 1)
- ABHD17A (abhydrolase domain containing 17A, depalmitoylase)
- KCNC4 (potassium voltage-gated channel subfamily C member 4)
- CLU (clusterin)
- RHOA (ras homolog family member A)
- ARHGEF2 (Rho/Rac guanine nucleotide exchange factor 2)
- GRM3 (glutamate metabotropic receptor 3)
- GABRA6 (gamma-aminobutyric acid type A receptor subunit alpha6)
- DAGLA (diacylglycerol lipase alpha)
- PPFIA2 (PTPRF interacting protein alpha 2)
- ZNF804A (zinc finger protein 804A)
- GRID1 (glutamate ionotropic receptor delta type subunit 1)
- PDLIM4 (PDZ and LIM domain 4)
- SHISA8 (shisa family member 8)
- SHISA9 (shisa family member 9)
- GABRB3 (gamma-aminobutyric acid type A receptor subunit beta3)
- ABHD13 (abhydrolase domain containing 13)
- KIFC2 (kinesin family member C2)
- GABRA3 (gamma-aminobutyric acid type A receptor subunit alpha3)
- LZTS1 (leucine zipper tumor suppressor 1)
- NOS1 (nitric oxide synthase 1)
- GABRA1 (gamma-aminobutyric acid type A receptor subunit alpha1)
- GIGYF2 (GRB10 interacting GYF protein 2)
- JPH4 (junctophilin 4)
- APBA2 (amyloid beta precursor protein binding family A member 2)
- GABRE (gamma-aminobutyric acid type A receptor subunit epsilon)
- CLCN2 (chloride voltage-gated channel 2)
- SOD1 (superoxide dismutase 1)
- PPP3CA (protein phosphatase 3 catalytic subunit alpha)
- ITGB1 (integrin subunit beta 1)
- GRIA3 (glutamate ionotropic receptor AMPA type subunit 3)
- CD3E (CD3 epsilon subunit of T-cell receptor complex)
- KCND1 (potassium voltage-gated channel subfamily D member 1)
- PTCHD1 (patched domain containing 1)
- PTEN (phosphatase and tensin homolog)
- KCNN2 (potassium calcium-activated channel subfamily N member 2)
- NR1D2 (nuclear receptor subfamily 1 group D member 2)
- AKAP5 (A-kinase anchoring protein 5)
- KCNC2 (potassium voltage-gated channel subfamily C member 2)
- PSD (pleckstrin and Sec7 domain containing)
- KCNA4 (potassium voltage-gated channel subfamily A member 4)
- GPM6A (glycoprotein M6A)
- DGKI (diacylglycerol kinase iota)
- ABHD12 (abhydrolase domain containing 12, lysophospholipase)
- FRMPD4 (FERM and PDZ domain containing 4)
- IFT57 (intraflagellar transport 57)
- CAMK2A (calcium/calmodulin dependent protein kinase II alpha)
- GRIA1 (glutamate ionotropic receptor AMPA type subunit 1)
- TNN (tenascin N)
- FLOT2 (flotillin 2)
- ICAM5 (intercellular adhesion molecule 5)
- TANC2 (tetratricopeptide repeat, ankyrin repeat and coiled-coil containing 2)
- SRGAP2 (SLIT-ROBO Rho GTPase activating protein 2)
- ABHD17C (abhydrolase domain containing 17C, depalmitoylase)
- KIF17 (kinesin family member 17)
- ARF4 (ADP ribosylation factor 4)
- GIPC1 (GIPC PDZ domain containing family member 1)
- GRIN2A (glutamate ionotropic receptor NMDA type subunit 2A)
- STAU2 (staufen double-stranded RNA binding protein 2)
- NGFR (nerve growth factor receptor)
- ABR (ABR activator of RhoGEF and GTPase)
- PRKAR2B (protein kinase cAMP-dependent type II regulatory subunit beta)
- SHISA7 (shisa family member 7)
- HOMER1 (homer scaffold protein 1)
- DRD5 (dopamine receptor D5)
- CTTNBP2 (cortactin binding protein 2)
- KIF5B (kinesin family member 5B)
- RTN4R (reticulon 4 receptor)
- KCNC1 (potassium voltage-gated channel subfamily C member 1)
- ATP6AP2 (ATPase H+ transporting accessory protein 2)
- BCR (BCR activator of RhoGEF and GTPase)
- SEZ6 (seizure related 6 homolog)
- STX4 (syntaxin 4)
- UHMK1 (U2AF homology motif kinase 1)
- TRPV1 (transient receptor potential cation channel subfamily V member 1)
- KIF5C (kinesin family member 5C)
- GRID2 (glutamate ionotropic receptor delta type subunit 2)
- LZTS3 (leucine zipper tumor suppressor family member 3)
- DOCK10 (dedicator of cytokinesis 10)
- RPH3A (rabphilin 3A)
- ABHD17B (abhydrolase domain containing 17B, depalmitoylase)
- GABRG1 (gamma-aminobutyric acid type A receptor subunit gamma1)
- INPP5J (inositol polyphosphate-5-phosphatase J)
- IFT20 (intraflagellar transport 20)
- OSBP2 (oxysterol binding protein 2)
- PTPRO (protein tyrosine phosphatase receptor type O)
- GABRA4 (gamma-aminobutyric acid type A receptor subunit alpha4)
- APBA3 (amyloid beta precursor protein binding family A member 3)
- MPP2 (MAGUK p55 scaffold protein 2)
- APBA1 (amyloid beta precursor protein binding family A member 1)
- TENM2 (teneurin transmembrane protein 2)
- ZC3H14 (zinc finger CCCH-type containing 14)

GO term: dendrite
A neuron projection that has a short, tapering, morphology. Dendrites receive and integrate signals from other neurons or from sensory stimuli, and conduct nerve impulses towards the axon or the cell body. In most neurons, the impulse is conveyed from dendrites to axon via the cell body, but in some types of unipolar neuron, the impulse does not travel via the cell body.
Identifier: GO:0030425
Parent terms: is a neuron projection; part of dendritic tree
Child terms with annotated genes: dendrite membrane (26); dendrite cytoplasm (14); dendritic spine (87); dendritic shaft (13); dendrite terminus (7); apical dendrite (6); basal dendrite (1); CA3 pyramidal cell dendrite (3); dendritic microtubule (3); proximal dendrite (1)
